Organism: Homo sapiens
Source: Human Reference Atlas ASCT+B tables
Organ: allen brain
References: Siletti, Kimberly et al. 2022. "Transcriptomic diversity of cell types across the adult human brain." bioRxiv. https://doi.org/10.1101/2022.10.12.511898; https://doi.org/10.1101/2022.10.12.511898

Gene markers (4):
CTB-57H20.1, LINC02263, RP11-320L2.1, RP11-79E3.2

Cell type: DLIT_140, allen brain
Located in: cerebral cortex
